Organism: Homo sapiens
Source: TFLink, small- and large-scale evidence (part 3 of 3)

Targets, continued:
RAD50, VEZF1, MTBP, DNAH9, TSC22D2, CCDC195, NAAA, CBLL1, SUFU, N4BP2L2, NF1, MRPS30, CDKL4, ARL1, PUS7L, USP47, YWHAQ, PCDHB3, BECN1, TNIK, FCHSD2, CNOT10, RNF44, VPS37C, RNF141,
KIF5B, ZNF782, GRM7, CFAP107, COA6, VEZT, PDCD6IP, LRRC28, EIF4A2, NFKBIZ, GIMAP2, HABP2, GNAT3, ERO1B, ARHGAP17, ITPKC, TNKS, PDE4C, GAS2L3, INKA1, SKIC8, BCLAF1, PHLPP2, CHMP4C, ARMC3,
WDPCP, TP53BP2, ANKRD40CL, DCTN4, SLC47A1, USP48, USP30, CNOT2, WDR35, KLHL4, SPATA31G1, GRM8, THADA, DBNL, SCPEP1, KLHL35, GATB, TBC1D17, UFM1, FSIP1, VDAC2, ARF3, SLC6A15, HAP1, LDLRAD3,
DSE, MBIP, NCOA7, TMEM238, CCDC146, SVOPL, MSANTD2, MRPS24, ZC3H18, SLC25A11, SOD3, KIAA1191, UBE2V1, PHACTR4, FAM174B, OR5B12, TANK, IQGAP1, SETD6, AURKAIP1, SLC22A9, MROH9, ZNF433, PIK3CA, SUPT6H,
RREB1, HLA-C, ANAPC2, SCTR, LMBRD1, DHRS1, CLPB, DCC, JMY, PPP2CA, PLA2G4B, C6orf120, SCO2, ZNF565, DNAH1, ZNF335, PRTG, SVIL, RELL2, POU5F1, GDF9, TTC19, HMGB2, ATMIN, RPGR,
KIFAP3, ERC2, LYRM7, CHD4, GRK6, KDM5A, LRTOMT, ZNF35, SF3A2, LGR5, OR10G6, SRSF4, ATP23, LRP2BP, RELL1, SEC22A, CHD1, CTNNA2, UBL3, ECI2, WRN, SSR1, COA7, MAEA, CPOX,
BTNL2, ACAN, KCNJ1, TLE3, GPHRA, ALDH3A1, ERCC2, ASTE1, APC, TFRC, SF3B3, KEAP1, SAXO2, CUL2, ATP6V1B1, GPC5, RALYL, STT3A, UBE2Q2, TNFAIP8, FTH1, NAXE, PSMC6, EYA2, MINDY3,
FHIP1B, PPP1R12A, DNAJB11, PTPN11, BBS9, TK2, PHKG1, MINDY4, ZNF813, CLDN23, CNPY3, GDPD1, CER1, MAP9, TAAR1, NFATC3, CPA3, AXIN2, EZR, PLD3, MROH7, RCAN3, METTL16, C14orf119, TAGLN3,
OR11H12, OR5D18, TMEM87A, EIF4E, RPL7A, DLEU7, YY1AP1, ASF1A, CCNT2, CAST, UBE2S, ATXN7L1, CSNK2A1, VPS11, ZNF700, OSGIN2, TTR, SUN1, PAFAH1B2, COL6A5, DGLUCY, LURAP1L, FRMPD2, C17orf58, EMC7,
MDM4, CCDC163, ADAMTSL1, HOATZ, OR6C2, IQCH, PALS2, ABCA5, MPHOSPH10, KRT14, ZNF461, UBLCP1, PCDHGA3, MYO1D, TLR6, EME1, ST8SIA3, CREB1, RDX, MAST4, TEF, GLYAT, SLC25A37, CXCL9, SELP,
TGIF1, LRRC71, EMP1, HADHA, CLCN6, TBX15, CMYA5, BPNT2, SLC5A6, MAF1, SNX29, TNFRSF10D, RASL11A, BPIFB1, GAPVD1, ZCCHC2, COX11, MRAS, TJP2, GAB2, ESRRG, SLC35G2, ZNF611, GRHPR, PEG10,
PLCB1, MYADM, ZNF24, HNRNPC, PPP4R1, ZDHHC2, C17orf100, PIERCE2, CD82, MTERF1, NCAPG2, DNAH2, ZSCAN16, ACMSD, NHERF1, ADAM7, COPS7A, PATL1, ZBTB21, DTD2, NUBP1, KBTBD2, ALG5, ENO4, STN1,
PLCXD1, CTTNBP2, PLXND1, RSRP1, VWA3A, CFAP57, VWA2, PRDX1, FAM133B, ANGPTL1, VIPAS39, WDFY3, CARD6, DGKB, DIXDC1, SEPTIN8, GLT8D1, COQ3, GHRHR, KCNH6, CHD7, KLHL13, PLCH1, PEX26, NEK1,
AFDN, PTEN, SPPL2A, POGK, ZNF133, PDZRN3, AP2S1, PCBD1, MUC13, RIOK2, EXTL2, SPTAN1, COX18, TMEM25, KIAA0825, CADM1, THEM6, KLF6, ANP32B, ATXN2L, NLRX1, CDCA2, TRAPPC8, STK4, RRAGA,
NDUFB3, SNAPC3, ARHGEF28, FHAD1, YIPF2, NRP1, TNFAIP3, FGGY, RNF125, SPEN, SEC62, ACAP2, ATP5MG, COL19A1, ACKR2, OTOP3, CLDN25, KIF18A, GMFB, CDCP2, TSC22D3, NINL, EXOC6, UGT2B28, MIER3,
TRIM47, INO80B, RRM1, CEPT1, TTI2, CDH10, HEMGN, HMGN3, CCNI, PDE4A, LRAT, AIMP1, YWHAG, RAC1, COX7B, PHF3, SLC1A1, CPSF2, SEC23B, CCNYL1, UBE3A, TUBGCP6, MMADHC, DFFB, TRAJ38,
XPC, SCARA5, TMEM17, GBP1, UBALD2, RFTN1, CD300LF, PITPNM2, RAB30, WDR73, SNAI1, C4orf54, BTF3, CENPN, XXYLT1, TMEM68, NR2F2, TARDBP, SCFD2, PIGK, CD83, BUD31, MACF1, KRT7, PTK2,
PKIA, TLCD3B, PRPS2, AGK, INTS14, WIPI1, PAFAH2, TMEM41B, IGHV3-43, UBE2W, FGF9, TRAPPC2B, DNAJA3, RHOBTB2, CRADD, GAB4, CRISPLD2, RPL22, GNG2, TJAP1, ZNF776, MDM2, PIAS3, OPA1, GORAB,
H2AC21, PDE3B, LIX1L, GNPTAB, UBAC2, DIRC1, ASIC1, CTNNAL1, TSLIG3B, PGCKA1, RNF7, REPS1, HIP1, ODF2L, CREB3L4, SLC4A3, CADPS, ALAS1, CALM3, MRPL13, RRP15, EDEM3, DAPK2, MAP3K12, FAM114A2,
AKT1S1, QKI, TRMT5, COPS5, TKT, TCAF1, MAP3K7, TRIM66, TRAPPC9, P2RX7, ITGA9, GC, PLEKHJ1, CA1, PFKFB1, AKAP5, ANXA3, MEF2C, IL6R, VPS37A, VPS50, ARHGAP21, TSKU, TRIM62, KYNU,
TTC7A, TMEM178A, PFDN1, C13orf46, TRIM43, S100A3, PDE6B, VSNL1, BST1, LANCL2, HSPD1, ZC3H11A, FBLN7, PIK3R1, ZNF438, PRR16, SLC25A13, TRUB2, EPB41, ULK3, TMEM131L, OSBPL8, ARHGAP11B, ZNF232, GABRE,
MT-CYB, PDE6H, CDH12, ALG8, PRPF40B, HACE1, SERPINB13, SULT6B1, TENM1, ZCCHC7, GDE1, TTLL5, SLC35F2, UGT1A6, CDC16, ABI3BP, ZFYVE1, PON1, FMNL1, OGDH, MKRN1, C11orf91, HPS4, SHPRH, DNAJA2,
MBD2, TINF2, ITPRID2, XPO6, PSPH, MGME1, TMEM185A, LNX1, RPS13, PRG4, MEMO1, TENM2, CFAP69, MNMIP1, CASD1, C19orf81, CEP57, KCTD1, TMPRSS4, MTRF1L, EPHB4, TMCO6, SACM1L, CCDC106, EPHX2,
RCHY1, GNAQ, VPS33A, ZNF12, POLR2M, ZNF638, FAM81A, NR2C2AP, SMIM14, NOL12, ALPL, SMCO2, PSMD1, SLC31A2, CD99L2, TMEM70, KIFBP, SLC12A3, VPS26C, SYTL5, MAB21L2, TCP11L2, TMOD1, CSPP1, TICAM2,
TLCD1, SLC29A1, POLD2, KIF3A, DYM, FAM185A, IGHV3-30, CEP120, TMCC1, FASTKD5, DENND5B, NDRG4, MIA3, PFDN4, NOD1, SLC24A4, HTT, CEP63, NFE2L3, ZNF25, IL36RN, NPRL3, CNTNAP2, TIA1, BDKRB2,
PRDM2, MDN1, RBM39, ATP1A1, RGS5, ILF3, MCF2L2, SLC4A4, NEDD4, ZNF385D, VWA8, ATXN10, UFC1, AKR1B1, YBX1, PCDH7, DLST, PUF60, NICN1, CD81, THOC5, MMP20, LAD1, GINS3, DNAJC21,
POSTN, OR2F1, CCND1, GLYATL1, TCTA, ELF2, SLC15A3, PLA2G6, SUZ12, CAMTA1, GRAMD1B, AHI1, ELF5, TFEB, ZNF740, ZNF333, IFT80, COA8, PDE2A, SLC10A6, WDR77, ANGPTL3, DPH6, DNAJC25-GNG10, PGR,
UCHL3, PROSER1, ORMDL3, OLA1, ZNF587, UBE2E3, CHURC1, GTF2F1, CTSH, FBRS, ATP6V1C2, RGS4, TGOLN2, RPGRIP1L, VXN, SEC16B, STARD7, OR5A2, IMMP2L, EYS, PLCD4, TIGD1, KREMEN1, SPATA31F3, SECISBP2,
PIK3CB, SATB1, VARS1, DDX3Y, ITSN1, ZNF543, EIF4G3, MIMS2, RIMKLB, GABBR2, KIFC2, ACTA2, EYA4, CD44, SEPHS1, MEIOB, PXT1, CPVL, HMGXB4, SLC35B4, DEXI, TP53I13, ANAPC13, TXNL1, ARHGEF12,
BAK1, FAM169A, OSBPL7, ST7L, PRPF31, SPATA17, GAD1, CDH5, MYLK2, EIF3E, TWF1, TMCO5A, EIF4ENIF1, ODAD4, KCND2, SPAG16, LCP1, FKBP9, RAI14, ZNF280D, RAD52, FIBIN, GPR107, PRDM4, LARP4B,
DHRS12, DHX57, ZNF280B, LRRC37A3, TTC36, CDK1, SETD2, DRAM2, NPC1, KIF4B, CCDC158, SLC30A5, ATP2B2, TBC1D4, PRKACB, LARP7, CD40LG, NEGR1, KMT2A, TASOR, SEC24D, CHD8, HTR3D, UMOD, MRPL12,
CSF2RA, IL2, PARP15, HFE, DBF4B, GTF2IRD2B, TNFRSF17, MTCH2, GRHL3, TPRKB, ZNF285, SLC26A7, APMAP, OXSM, NME2, MASP1, EPHB3, CTR9, RNF182, RPP14, MANBAL, STX18, TNFRSF11B, GEMIN4, FAM53C,
CPLX4, CYP4A11, ZNF770, SPSB1, ZNF749, DEMA1, PGLS, SOX13, C1QA, STAMBP, MKLN1, OTOR, TANC2, DCSTAMP, STRAP, TBC1D15, ADAMTS1, MASP2, COL4A2, LAMB1, GSTA1, CCNB3, SCN1A, L2HGDH, DELEC1,
ACSM2B, CFH, SLC12A8, VPS33B, ATF7-NPFF, FAM120A, C14orf39, STXBP1, TUBB, FAM186B, GZMA, ZNF552, ATP6V1H, CPNE7, SLC35A5, FERMT3, HELB, MEIG1, RNF2, GPR158, ALG11, NRF1, ZNF263, ZKSCAN1, SMIM15,
ANKRD13D, PIGN, SPOPL, SHTN1, TUT7, RAB6A, RWDD4, RBM12B, ADAMTS17, RINL, TP53, REG4, SVBP, ATXN1L, DCTPP1, EPOP, CHKB, RRAGC, SLC35H1, CORO2A, NEK5, CPNE6, SPRED2, ARSK, DNAJC13,
BARX2, MED15, CDYL, MTHFR, MYO3B, DET1, CD180, MFAP1, RGS21, NECAB3, NR4A2, GALC, MEIS1, MRPL42, FOXRED2, RNF157, ASIP, OTUD7B, ADGRG6, ARL6IP5, FANCB, ANAPC5, AADAT, ANK2, TAS2R14,
NUP160, KCTD8, NARS2, GAA, RBM17, VPS35L, METAP2, SAAL1, U2AF2, GPR143, SETX, RBM8A, ZNF560, HYCC2, DCLRE1A, SRSF10, MDGA1, FRK, AJAP1, PECAM1, TOMM20, TMEM205, SMARCD2, KRT2, TOE1,
ATF3, CCDC171, AGXT2, MRPL28, EIF4E2, TRAPPC12, SPINK8, EGFR, PANK1, MAPRE2, RABGGTB, EGR2, CRYZL1, ZBTB43, DRC4, MARS2, NCEH1, CYGB, BRCA2, PRRG4, TRMT13, PIGH, IAPP, ZC3H14, GON4L,
UBOX5, HSDL1, ARHGEF26, TEKT1, WDR1, CFAP90, CCL8, GRM2, MBTPS2, PURB, HOOK2, AKAP19, ADSL, C5orf34, SGTB, ZFHX3, TRAPPC4, ELF1, IFNA21, DEGS1, PAQR9, MZT2B, APBB1, PCGF3, SKI,
KANSL3, JUND, NPM1, HIP1R, PDCD4, LDB1, SHE, EDN1, PLPBP, CPNE3, TMEM60, UGCG, TMEM208, RBM23, RCC1, TNRC6C, ZBTB46, CAPRIN1, MESD, SLC36A1, NTAN1, COG2, USP17L7, ENPP4, EXOC1,
PHF11, DEGS2, GABRA6, C6orf52, RCAN1, F2RL2, TXLNG, BICD1, PDE1A, USP35, POLA1, ADGRL2, DTL, APOOL, CFAP91, PER2, ZCCHC4, CXXC1, KIF26B, RUVBL1, COQ6, TIMELESS, TRBV16, OSBPL2, ACTR3C,
DRC8, GJB7, WFDC10B, TP53I11, ARL2BP, INTU, TFIP11, VDAC1, LIMS2, CNNM3, NCOA3, BRINP3, DOP1A, LRP11, SFT2D1, TRGJP, SPATS1, MMACHC, PPFIA2, PRRG3, PLPP3, TEDC2, ARID4A, SPAG1, GADD45A,
AKAP3, FAM13A, CNOT1, MTFR1, PLIN2, AMPD2, ZCCHC9, PRRG2, GPBP1, LRFN4, BCAS3, RBM11, SENP6, LGALS8, PGD, RNF212, OR52Z1, JHY, RRP8, SORBS3, ANK3, ZNF398, RPL19, CCNT1, ZNF621,
FUT8, CFAP92, SLPI, RORA, SLC23A1, PKP2, PDS5B, DNAJC11, NAALADL2, SLF2, FAM209A, BTLA, TAF4B, SERPINB8, IK, ITGAV, ZBTB40, TALDO1, PAK1, PIK3R2, TMPRSS11F, CFB, ERCC3, MPP7, ZDHHC23,
TBX22, RNF111, ATG2A, TRBV7-9, IPO13, ATPAF1, USP37, SMIM26, RBBP6, EEPD1, PJA2, XAB2, RABEP1, ADGB, POLR3GL, TCF7L2, ICE2, IGLV2-23, TFF3, CAMP, TBC1D19, ADAM21, UGT2B10, JKAMP, LIMCH1,
COX16, CRAT, SLF1, TCF19, KRTAP1-1, CHRM5, NDUFAF6, USP3, NAPRT, CGGBP1, MMS22L, DPYSL2, KDM2A, ATG16L1, ZNF549, BBS4, ATIC, MAP2K6, TUBA1C, CD46, ITFG1, OR2AK2, RPL35A, MPND, USP10,
INTS10, TACC3, MADD, CDH7, MT-ND6, SMAD7, ZNF717, DAB1, CCDC28B, MREG, TLK1, HSD17B10, AGTR1, GRAMD2B, NR4A1, COL4A6, ARHGEF6, ALB, PDE6D, PABPC4L, ENC1, ALDH3A2, GLRX, G3BP2, SLC5A3,
BCL2L14, ZCCHC17, NDUFC1, FOXJ3, STARD3, AGBL5, GRIK4, CCL5, SBNO2, VPS36, NUP133, APOA2, PTH1R, PPP2R3B, ZNF706, IGKJ2, CFAP36, NDUFA10, EIF2AK3, POGLUT1, PPHLN1, PRAMEF20, IGHV1-58, PPP1CC, PTDSS1,
KIF15, ABHD14A-ACY1, MRPS21, PPP1R35, MED6, PHB2, PRC1, TDP2, FAP, TFB1M, GMPR2, AHSA1, COA1, ME1, ASB15, BMI1, KLK10, ATF7IP2, TLCD4-RWDD3, OR52J3, PI4KB, PLEKHA1, MRFAP1L1, PER3, AHR,
TXNDC15, KLK8, NEURL4, MICU3, HSP90AA1, NDFIP2, IL4, RBM44, STAT3, ARG2, SH2D4B, TRAPPC3L, PARP1, SARDH, SMPD4, ZNF585B, DPM1, SAA4, PTP4A1, CNTNAP4, PLEKHA7, SUSD3, SET, CALU, RNF20,
F13B, MRPS23, SLC38A11, PLEKHA3, BANP, C2orf69, SLC16A1, DNAI7, SMNDC1, IGLV3-12, HERC4, DPP9, RPP38, DBNDD1, TSHZ2, NDUFA7, CDR2L, ISOC1, MICU1, BAZ1A, DDX27, ZNF490, DUXA, C12orf76, TRAJ1,
BLOC1S6, ZNF814, ARHGEF9, CRIP2, EMG1, AFG2B, MCCC2, TMEM273, GSTK1, CSTF2T, ADSS2, NETO2, NUF2, ZNF385B, KCNJ15, OR2H1, TROAP, PGM5, SFXN1, ADARB1, CD163L1, LRR1, LUZP2, CENPK, PVRIG,
AGT, CSKMT, GRIN2A, ZNF484, RACGAP1, HIVEP2, EFNA1, CEACAM20, OR2B2, EIF2AK2, PNLIPRP3, PCNP, FNDC3A, GCNT3, IGF1R, ZDBF2, WNT5B, SMAD1, ZZZ3, TMPRSS11E, METTL25, PATJ, UNC50, TRAJ32, ANKRD28,
C3orf38, P2RX4, HIC2, PITPNC1, NAP1L4, STRN3, RNF41, RALGAPB, HELZ, BKGD, IMMT, GABRP, PDIA3, SLC16A14, H2AC4, FSBP, N4BP2, EGLN3, GPATCH2, SH2D6, SPHK2, VAPB, PCCB, SPATA16, LCA5L,
CALD1, PLA2G4E, GCSAML, PRR11, HNF4G, WDR43, MS4A4A, TRIM33, LOC100505841, KDM5D, NCF2, COL11A1, ATP6V0A1, NFIX, FBXO16, EFNA5, TEX26, PPM1N, NRXN1, PPAT, BTBD8, HJV, QSER1, F11, C18orf54,
CRTAP, NEIL2, ABCD2, MAPK3, TMEM209, IGDCC4, CNKSR3, NUDT4, DCP1A, PAPOLA, WEE1, PLK2, PARP14, PEX3, SETDB1, PPP1R8, LOC645967, SLC26A8, SENP5, DEPDC1B, SDC2, ZNF501, DCN, MED27, PLEKHA8,
BMP7, NUP93, LAMTOR5, OR10C1, TTC23, LRRC1, ERP27, CYP2J2, OR8G1, TRIQK, MMP3, TDO2, MIS18A, OARD1, RDH11, MIGA1, HCFC2, TUSC1, TM4SF4, GPRASP3, UBE2V2, CNTRL, SLC43A1, MYB, TRGV11,
METTL5, GARIN2, COQ5, DDX41, TSPAN6, ANLN, GOLT1A, TRAV24, DPYS, CAPZA2, LIG4, TAF5L, AKAP7, PEX5L, STMND1, GPM6A, SYS1, NR2C2, SLITRK6, ATG2B, MAP4K4, ZNF561, ECHDC1, TRAJ21, MED22,
HSD3B2, RAD21L1, DARS1, SPAG5, CUL4B, THRB, EFHB, COMMD8, PCDHGC4, C11orf65, PKM, SDE2, SERPINE3, TRIML2, DUSP5, CATSPERB, CROT, TMOD2, IL5, TMF1, COPB2, ZNF670-ZNF695, RCOR3, OR10G3, GZF1,
TTC39B, ERCC1, DDX42, BET1, FGB, AP2B1, PISD, BOC, CFAP65, C6orf132, CEP15, FSHB, SECISBP2L, GNPDA1, FBXO27, FSD1L, EP300, TSFM, KIAA1217, USP7, RIN2, NME7, TRMT44, DIS3L2, RGS1,
ATP6V1A, PDAP1, APOO, TXNRD3, DVL2, AHSA2P, MX1, CAMKMT, KIF21A, MITD1, SGK2, C1orf198, NUSAP1, DHFR, TAF10, C11orf52, HMG20A, BTNL8, DIAPH3, SLC41A3, FUT5, ABHD13, ATF7IP, NOLC1, ABCC12,
ZNF609, CBLB, DHRS7B, KANSL1, PTCH1, TRAM1L1, LDHA, OR10V1, SPMIP11, UBXN7, KRTAP12-4, CPB1, ARRDC3, POMK, AKAP11, DAAM1, RHOG, RXRG, MAPK8IP2, CXCR6, GASK1B, MED8, AMD1, RNF170, PTPRZ1,
LFNG, GBA1, FKBP8, BDP1, OR2I1, UNC5C, SLC22A2, C9, DENND5A, TENT4A, ZBTB10, FAM81B, AKR1C4, UBR1, ASCL4, DPP8, IARS1, RHOF, GLRX5, STK38L, CNTN4, SENP3, ERCC8, APELA, NAT10,
NFIA, FAM180A, RBM14, KCNJ13, DDR2, KCNC3, RPL24, LVRN, NDUFB2, PCSK9, OR6K6, PSMD5, MTHFD1, ITGB6, IDE, GZMK, POLR2I, FBXL9P, ATXN7L3B, MFN1, TMC2, SPDYE3, NCOR1, EPHX1, B4GALT4,
ZBBX, POC1B-GALNT4, ZNF91, KLF14, CLU, TMEM35B, PIK3C2G, TNFRSF11A, PPM1H, MPP4, ZACN, RPS6KA6, SLC38A9, KLHL21, FUBP1, EPC2, MDC1, WWC1, IL7, SLC22A17, ABCB5, SBSN, INTS12, ACADVL, TUBB2A,
CA12, CA6, MOB4, NDUFV2, RXRA, LBR, ATP13A3, ATG7, AMTN, HMGCS2, HNRNPK, DDX52, CD24, AIDA, GABARAP, POGLUT3, NEMF, RHOH, LSM4, IGHV3OR15-7, VWC2L, VCPKMT, FAM177B, RABGAP1, NUDCD1,
DLGAP2, IL20, ABCB11, RASAL2, CEP95, MYO15B, CCDC66, SPICE1, EML4, LARS1, TCN1, SMARCD3, SPAG17, ZMYND8, VWC2, LYPLAL1, UXT, OCIAD2, PRLR, GBP4, SPATA3, ZSCAN5C, PCDHGC3, MTRES1, R3HDM2,
PLAA, SEMG1, MSL1, ATP5F1E, TAOK1, POLR3H, CACHD1, AFP, TNFSF13, PRKCH, SOAT1, RNF215, LUM, GIGYF2, GYS2, CNIH3, VPS13D, SESTD1, CLUL1, EML1, GSTCD, SCN9A, PHYHIPL, ZNF391, IFIT3,
SLC49A4, MYO5C, ORC1, PUS3, USP43, ARAP2, LGALS9, PPP1R37, CDC50B, EIF3G, FBXO11, STPG2, SEMA4D, DENND4C, RIMS2, ERI2, ZNF705A, SBF2, AGPS, KLK2, DIS3L, TAPT1, ARMC1, BOLA3, PEAR1,
SLC22A5, LRIG2, UBL4A, SCN3A, ALKBH3, WASHC3, ZAR1, PSMB7, LIMA1, TCERG1, DSTN, EXOSC9, DNTTIP2, CENPF, WNT16, ERVW-1, TACC1, ARL8A, CEP104, DIP2B, ZNF33B, PRAME, GREB1, AFF1, TMEM109,
SLC14A1, BBX, PLEKHG4, SSU72L6, ATG3, BANK1, NRDC, IMMP1L, SH3BGR, HIBCH, FITM1, CPQ, NADSYN1, ADCY5, ZAN, LENG8, ZNF678, RNASE3, TEC, SFPQ, SPARC, CAMK4, RSBN1L, CFAP68, HNRNPR,
NBR1, ACLY, ZNF550, SIRT1, SNAPC5, PRH1, KIAA0753, PPP4R3A, C5orf24, MED28, TMEM106B, TOB2, ACTR10, ART1, UMPS, MAOA, MS4A6A, TMPRSS12, SRRM2, RYR3, ARL13B, TAF1A, MAP6D1, EXOSC3, CA13,
MBD5, NSMCE1, COX7A2, PSMA5, DENND3, CORO1C, FBXO5, FTCD, ADAM15, CYP19A1, AURKA, UBR5, HTR3B, TAF2, CRYGC, ATP11C, DENR, STK40, FYN, FST, GFM2, SH3KBP1, ATP7B, KCNT2, SLMAP,
NTNG1, ZNF670, MAP2K4, CYB5D1, HNRNPH3, SIRT7, ZMAT4, TMEM167B, JMJD4, COG3, STAT1, FMR1, LSM6, PRKAG2, SLC35E3, C12orf60, DUSP19, SLC6A9, FNIP2, DDHD1, GORASP1, TXNDC12, PRDM7, MTX3, CDH11,
OPTN, CTXN3, CARD19, CHRNA9, TMPRSS11D, CYLD, EFHC2, APP, CDK7, CDK14, MRPS9, CHPF2, NUDT4B, FKBP1A, UBE2D2, NDST2, DLD, DCLRE1B, RPS4Y1, PTPRR, ZNF821, PGM2, PARL, ATG12, MECP2,
GNAI1, SLC39A8, CLK4, TMEM50B, TIMM29, TMTC2, NBPF1, TOMM70, FOXM1, BRD3OS, PGAP2, TUBGCP3, MMRN2, USP32, KLHL3, ARHGAP26, PFKFB3, GAS2, PHLPP1, ABI1, LMBR1, IER2, PHACTR2, KLHL7, VARS2,
COX6B1, DSC1, C3orf49, ZNF195, ACSL3, PLEKHA4, KRT12, ISG15, TRBV6-4, UQCRB, DDX60, EIF1AY, ANKRD18B, GLRX3, TRAV25, P4HA3, MFAP3L, FBXO41, TUT4, LTA4H, C6orf118, CFAP100, SLC45A4, SPATA46, FAM43A,
SEPTIN11, BCAR3, MAML1, RIDA, NUP210L, DUSP10, KLF5, HARS2, LCT, DEFB132, RHBDD3, RGS20, ENSA, ERG, MSH3, ROCK2, UGT2A3, DGAT2L6, ASPA, TRBV15, GCC2, TASOR2, SIX6, VTA1, PKP4,
ZNF286B, STEAP2, DDX59, AHCYL2, MTOR, EOGT, SLCO1B1, PPARG, TMEM184A, NDUFB9, EEF1E1, SECTM1, RRM2B, ID2, PUM1, IREB2, FLYWCH1, OR2J3, TXNRD1, MPRIP, ATAD5, AKNAD1, APOH, FGF1, LINC03041,
ASAH2, SUCO, OR4P4, REG1A, SGO1, CS, ARID4B, TAF1D, MRPS14, DNAL1, MANBA, TMEM101, SLC44A3, FAM151B, ZNF641, DOK1, ST13, DHRS7, SCAND1, USP5, MFSD8, ATP1A2, TOP3B, LATS2, JAKMIP2,
HMBOX1, ZNF667, GPI, KBTBD12, FPGT, LARP4, NSRP1, TEX264, TRAV6, TAF11, SIPA1L2, PLAT, SHOC2, NFATC2, JOSD1, STX3, CDC5L, SPATA7, SERPINB5, SRP19, LSM5, CCT5, PNP, IKZF2, CFAP141,
SDCBP2, NT5C3B, ZNF346, NIF3L1, DNAJC9, RIOK3, DIO2, NEDD4L, PLK4, BAZ2B, LARP1B, TPD52, PTPN21, MLF1, SCN4B, GRPEL2, PRELID1, DAPK1, SHARPIN, EPB41L4A, TMEM140, RNF11, ABRAXAS1, PRRT1B, TNS1,
QRICH1, ZBTB7C, GUCA1A, TMEM252, KLHL6, ARHGAP10, TMX2, PEX6, ZNF839, KDM4B, PXDN, BLVRA, MFGE8, TEX15, ERCC4, PPFIBP1, GPX3, DDX24, THG1L, TMEM245, GRB2, RAET1L, GTF2B, BSDC1, HOMER1,
SPAST, POU6F2, YOD1, ITIH5, MYO9A, MYL5, CENPC, TBC1D2, FAT2, WDR62, NRAP, LPAR6, SMIM10, ZBTB42, SEC11C, RPUSD4, NCOA5, SMARCC2, OSBPL3, MLIP, PCMTD1, ATOSB, KIAA0408, BCL2L15, TMEM144,
GLDC, TARS1, RAF1, CHD9, PPP2R2A, TRIB1, ATP8B1, SEMA3E, NOL9, BRI3, SLC35F5, ROR2, ZSWIM7, NME1, FCHO2, AKR1A1, NPTX1, SLC2A9, RGSL1, ERLEC1, USP33, GSR, KRTAP2-3, COBLL1, FAM217B,
SHF, MARCHF3, UBE2D1, CC2D2A, GATA3, SZT2, BTBD3, ZSCAN20, LMO7, ARHGAP29, MARK3, MKRN2, TRPC1, COQ9, KDM4C, HAGH, KLHDC10, TAMALIN, CBFA2T2, UGGT1, STYX, SNX24, RPRD1B, SLC17A2, POFUT4,
NDUFA2, ZNF213, RPS29, ACOX2, PPP2R2B, MT-ND4L, DYRK2, TOM1, IKBKB, SCGB2A2, CYP4A22, SLC20A2, NRIP1, CSMD1, TMEM125, ERICH1, SLC22A11, ING3, ADH6, THTPA, ANKRD49, RBBP8NL, ACTN4, LAPTM4A, SH3PXD2B,
EDEM2, TCHP, RARS1, ELOVL5, OTULINL, ILRUN, KCNH8, KIAA0319, ABITRAM, RBMXL1, ZNF799, LHX6, CSRP1, KIAA1328, MED12, NXF1, CHKA, HMGB1, UPF3A, GTPBP1, CDCA7, ADD3, MRPL38, ICA1L, TDH,
NUCKS1, MSI2, SPATA2, CXXC5, HIVEP3, ELP5, KMT2D, ERGIC3, CYP4B1, CCNB1IP1, CRTAM, CCR3, GPR35, PEX12, AVL9, IRF2, ZFAND1, AMPH, CCNH, MCM10, DHX38, NUP35, DAGLB, EIF2B1, OR2T1,
NFIB, TNFAIP2, CLLU1-AS1, CTSS, NUTM1, PLPPR2, AGBL1, ABCF3, SORD, SLC75A1, BCS1L, SLC5A8, ZNF410, ADIPOR2, MESP2, NOP14, SMARCE1, TRDMT1, ASIC2, DENND2B, ZFTRAF1, SLC51B, FBXL2, AQP2, XRCC3,
SULF1, ATL2, JPT1, RAB3C, PPP2R1A, GLRA1, SAE1, GPLD1, KIF27, SCAPER, EBAG9, MMS19, NUP205, PDE4D, MAPK1IP1L, TRIM59, AGAP4, TBC1D23, NUDT3, DHX40, ABI2, WDR59, CHCHD3, CDK5RAP1, IDNK,
DNAJC18, PTTG1IP, EML6, MTO1, PARN, CIITA, PLXNA4, C1orf185, CLDN4, DMC1, NT5C3A, FAM162A, TRPM8, ANKZF1, ACAP1, PAQR5, CAPZA1, BAMBI, TFAP2A, H2BC21, CDC40, CLDN11, PIK3AP1, LRRC3, SYBU,
MARK2, SMAD5, FADS1, LCN15, COQ8B, SPECC1, PDE1C, EFCAB7, TMEM167A, ABHD2, PREP, LYSMD3, RABGGTA, EPB41L3, DBR1, TNRC6B, FIG4, RNASEH2B, SLC1A6, CCDC102B, LSM8, GLCE, RFX7, CSTF1, LGALS3,
PDIK1L, RFWD3, DDX11, NIPSNAP2, CCDC92, RUFY1, DAPL1, ELOVL7, SIK2, CHKB-CPT1B, C2orf72, ZCWPW1, ADAR, CYP3A5, SDK1, ANGEL1, ICE1, RBBP8, SGK3, CUL9, CEP350, ARFGEF1, WASHC4, NEK11, MAP3K15,
DNAJC27, ATP1B3, ZNF554, TMEM165, POFUT3, PHC2, THAP2, OSGEPL1, ATP1B1, SUN2, PIGO, NDUFA5, OR2T6, CD36, NRSN2, MAPK8IP3, SCHIP1, AGO1, ZNF766, SLC41A1, DCAF13, ZNF142, EIF3J, OR2S2, STRIP1,
CEP152, COX7C, TMED2, ABL1, MSTO1, SCAP, ZNF74, RINT1, SART3, SFRP4, UNC80, DCLRE1C, YWHAZ, GCFC2, SEC31B, ZBTB38, CLVS1, PPP2CB, PRKAR2B, PPIL6, DHX35, ZNF397, UAP1, CNNM4, RRAS2,
SYTL4, COG7, CNBD2, RILPL2, DNAH7, ZNF473, S100A2, MYO6, MAIP1, TPH1, TNFRSF10B, HAMP, AP1G1, DYNC1I2, MTMR4, PDCL3, SNX11, FKBP3, TSPAN18, UHRF1, L3HYPDH, CCL24, RNF187, NAT1, REXO4,
PPWD1, FOXN2, NANS, GREM2, CLDN10, GLI3, KAT6A, POLD1, CXCL3, ASPHD2, CAB39, MEP1B, CEACAM19, CDH9, TMCO4, ZNRF1, RAB6C, TREX1, PSMB1, SOD2, EDEM1, ST7, CRHR1, NBAS, ACP3,
BMPR1B, SKA3, MGAT4C, GSTA5, FAM194C, ETV3, RABIF, TIPIN, CPNE1, RFFL, FZD6, RUMY2, TRAPPC2, PYURF, FNBP1L, CCDC14, ANXA1, PAXBP1, CHST11, SYNJ2BP, HOXA9, FAM76A, IL33R, PRKCE, ALMS1,
SKAP2, CLEC2A, TBC1D2B, ST18, MATR3, THRSP, CA5B, EIF2B3, GNB5, UTRN, GTPBP8, SF3B2, IGKV4-1, CNTD1, UBA52, TXNDC17, LRRC34, METAP1D, PDSS2, ITCH, SELL, DLAT, KRTAP4-9, SLC16A9, SPANXN3,
FUZ, ZC4H2, SYNRG, ADI1, POLK, ZNF207, NCOA1, ABLIM1, RAB21, C1S, FRS2, RHOBTB1, EEF1AKMT2, TGFBI, CHL1, PDIA4, CCDC190, FOXB1, HTR5A, TRAJ22, DPP3, GALM, GNE, ENO3, ABCB4,
PGM3, CD4, PRRC2A, DERA, TMEM182, CABLES1, SLC25A36, THSD7A, LPIN1, ZBTB44, TAF12, NT5C2, GPR42, MAPK10, C3orf70, ANXA7, SNX13, PANX1, LYPD6B, KRTAP16-1

Transcription factor: ONECUT2 (one cut homeobox 2)
